Organism: Acinetobacter baumannii AB5075
Source: iModulonDB, dataset precise139
Method: independent component analysis of an RNA expression compendium
Expression variance explained: 0.16%

Member genes:
- ABUW_0131: 2-oxo-4-hydroxy-4-carboxy-5-ureidoimidazoline decarboxylase [Function unknown]
- ABUW_0831: ammonium transporter [Inorganic ion transport and metabolism]
- glnA (ABUW_1207): glutamine synthetase, type I [Amino acid transport and metabolism]
- ABUW_1276: hypothetical protein
- hisJ (ABUW_1339): histidine-binding periplasmic protein [Amino acid transport and metabolism]
- ABUW_1663: hypothetical protein
- ABUW_1701: putative nitrate transport protein [Inorganic ion transport and metabolism]
- nasT (ABUW_1702): response regulator protein [Signal transduction mechanisms]
- ABUW_2430: transporter, LysE family [Amino acid transport and metabolism]
- ureC (ABUW_2882): urease, alpha subunit [Amino acid transport and metabolism]
- ureB (ABUW_2883): urease, beta subunit [Amino acid transport and metabolism]
- ureD (ABUW_2885): urease accessory protein UreD [Post-translational modification, protein turnover,and chaperones]
- ABUW_3010: hypothetical protein
- ABUW_3700: hypothetical protein

iModulon: Urease/Ammonia iModulon
Function: Manually annotated iModulon containing urease and ammonia transport genes
Category: Amino acid metabolism
